Organism: Saccharomyces cerevisiae S288C
Source: Gene Ontology annotations
Aspect: cellular component
Evidence codes: IBA biological aspect of ancestor; IDA direct assay; IEA electronic annotation; NAS non-traceable author statement

Genes annotated directly (3):
- MAK3 (peptide alpha-N-acetyltransferase MAK3): part of, IDA PMID:10504710; NAS PMID:16429126; IBA
- MAK31 (Mak31p): part of, IDA PMID:10504710; NAS PMID:16429126; IEA
- MAK10 (Mak10p): part of, IDA PMID:10504710; NAS PMID:16429126; IEA; IBA

GO term: NatC complex
A conserved complex that catalyzes the transfer of an acetyl group to the N-terminal residue of a protein acceptor molecule that has a Met-Ile, Met-Leu, Met-Trp, or Met-Phe N-terminus. In Saccharomyces the complex includes Mak3p, Mak10p, and Mak31p.
Identifier: GO:0031417
Synonyms: N-terminal acetyltransferase C complex
Parent terms: is a N-terminal protein acetyltransferase complex
